Gene list: TG(24:0/18:1(11Z)/20:3n6)
Species: Homo sapiens
Database: Harmonizome dataset HMDB Metabolites of Enzymes
Link: http://www.hmdb.ca/metabolites/HMDB47233
Set type: metabolite
Association: protein-metabolite associations by manual literature curation
Measurement: association by literature curation

Genes (34):
PNLIPRP1, MOGAT3, CES1, APOB, APOE, LIPG, CPT2, MGLL, LIPC, CPT1B, CPT1A, LPL, APOA1, APOA4, MOGAT1, APOC3, PNPLA4, CEL, CD36, PNLIPRP2, LIPE, P4HB, PNPLA3, DGAT1, MTTP,
APOA5, LIPA, LIPF, MOGAT2, PLB1, PNLIP, DGAT2, SLC27A1, CETP
